Organism: Xenopus laevis
Source: Alliance of Genome Resources disease annotations
Evidence codes: IEA electronic annotation

Associated genes (1):
- cox11.L (cytochrome c oxidase copper chaperone COX11 L homeolog): implicated via orthology, IEA based on COX11 (Hsa)

Disease: mitochondrial complex IV deficiency nuclear type 23
A cytochrome-c oxidase deficiency disease characterized by infantile onset encephalopathy that has material basis in homozygous mutation in the COX11 gene on chromosome 17q22.
Identifier: DOID:0070485
Synonyms: MC4DN23
Parent terms: is a autosomal recessive disease; is a cytochrome-c oxidase deficiency disease
